# PMC9084694-RMB2-21-e12464-s009.xlsx-up In MII log2FC 2-GeneName

Organism: Homo sapiens
Source: Enrichr library Rummagene signatures
Set type: gene sets mined from supplementary tables of open-access papers
Resource: https://rummagene.com/

Labelled up (81):
- ARSJ (arylsulfatase family member J)
- ASB3 (ankyrin repeat and SOCS box containing 3)
- ASF1B (anti-silencing function 1B histone chaperone)
- BMP15 (bone morphogenetic protein 15)
- BUB1B-PAK6 (BUB1B-PAK6 readthrough)
- CDC45 (cell division cycle 45)
- CEPT1 (choline/ethanolamine phosphotransferase 1)
- CGAS (cyclic GMP-AMP synthase)
- CLEC4A (C-type lectin domain family 4 member A)
- DCX (doublecortin)
- DERA (deoxyribose-phosphate aldolase)
- GET3 (guided entry of tail-anchored proteins factor 3, ATPase)
- GLRB (glycine receptor beta)
- GPR75-ASB3 (GPR75-ASB3 readthrough)
- HENMT1 (HEN methyltransferase 1)
- HTRA3 (HtrA serine peptidase 3)
- INTS14 (integrator complex subunit 14)
- KLHDC3 (kelch domain containing 3)
- LHFPL6 (LHFPL tetraspan subfamily member 6)
- MAGEB16 (MAGE family member B16)
- MARVELD2 (MARVEL domain containing 2)
- MFAP2 (microfibril associated protein 2)
- MOS (MOS proto-oncogene, serine/threonine kinase)
- MPP4 (MAGUK p55 scaffold protein 4)
- MYCT1 (MYC target 1)
- NIPSNAP3A (nipsnap homolog 3A)
- NIPSNAP3B (nipsnap homolog 3B)
- NLGN3 (neuroligin 3)
- NUP107 (nucleoporin 107)
- NUP35 (nucleoporin 35)
- NUP62CL (nucleoporin 62 C-terminal like)
- OAT (ornithine aminotransferase)
- OCLN (occludin)
- OR2M2 (olfactory receptor family 2 subfamily M member 2)
- OR2M3 (olfactory receptor family 2 subfamily M member 3)
- OR2M5 (olfactory receptor family 2 subfamily M member 5)
- OR2M7 (olfactory receptor family 2 subfamily M member 7)
- OR2T29 (olfactory receptor family 2 subfamily T member 29)
- OR2T4 (olfactory receptor family 2 subfamily T member 4)
- OR2T5 (olfactory receptor family 2 subfamily T member 5)
- OR3A1 (olfactory receptor family 3 subfamily A member 1)
- OR7E24 (olfactory receptor family 7 subfamily E member 24)
- PAK6 (p21 (RAC1) activated kinase 6)
- PGA3 (pepsinogen A3)
- PGA4 (pepsinogen A4)
- PGA5 (pepsinogen A5)
- PON3 (paraoxonase 3)
- PPP4C (protein phosphatase 4 catalytic subunit)
- PRDX3 (peroxiredoxin 3)
- PRMT1 (protein arginine methyltransferase 1)
- RAB40A (RAB40A, member RAS oncogene family)
- RAB40AL (RAB40A like)
- RAB40B (RAB40B, member RAS oncogene family)
- RAP2C (RAP2C, member of RAS oncogene family)
- RBM4B (RNA binding motif protein 4B)
- RNFT1 (ring finger protein, transmembrane 1)
- RSPH4A (radial spoke head component 4A)
- SDCBP (syndecan binding protein)
- SF3B4 (splicing factor 3b subunit 4)
- SGCE (sarcoglycan epsilon)
- SLCO1B1 (solute carrier organic anion transporter family member 1B1)
- SLCO1B3 (solute carrier organic anion transporter family member 1B3)
- SLCO1B7 (solute carrier organic anion transporter family member 1B7 (putative))
- SYT5 (synaptotagmin 5)
- TCL1A (TCL1 family AKT coactivator A)
- TKTL1 (transketolase like 1)
- TMEM216 (transmembrane protein 216)
- TMEM230 (transmembrane protein 230)
- TMEM267 (transmembrane protein 267)
- TSPAN7 (tetraspanin 7)
- TST (thiosulfate sulfurtransferase)
- TUBA1A (tubulin alpha 1a)
- TUBA3C (tubulin alpha 3c)
- TUBA3D (tubulin alpha 3d)
- VPS72 (vacuolar protein sorting 72 homolog)
- VXN (vexin)
- WDR49 (WD repeat domain 49)
- WFDC9 (WAP four-disulfide core domain 9)
- ZDHHC15 (zDHHC palmitoyltransferase 15)
- ZP3 (zona pellucida glycoprotein 3)
- ZSCAN4 (zinc finger and SCAN domain containing 4)

Study: PMC9084694
